# negative regulation of GDF15-GFRAL signaling pathway

Organism: Macaca mulatta
Source: Gene Ontology annotations
Aspect: biological process
Evidence codes: IEA electronic annotation

Any process that stops, prevents or reduces the frequency, rate or extent of GDF15-GFRAL signaling pathway.

Genes annotated directly (1):
- MMP14 (matrix metallopeptidase 14): involved in, IEA

Identifier: GO:0160145
Parent terms: is a negative regulation of signal transduction; is a regulation of cellular response to stress
Regulates: negatively regulates GDF15-GFRAL signaling pathway
